intermittent explosive disorder
Xenopus laevis, Alliance of Genome Resources disease annotations

An impulse control disorder that involves the episodic inability to control violent impulses with a disproportionate degree of aggressiveness.

Identifier: DOID:12401
Synonyms: explosive personality disorder
Parent terms: is a impulse control disorder
Evidence codes: IEA electronic annotation

Associated genes (3):
- comt.2.S (catechol-O-methyltransferase gene 2 S homeolog): implicated via orthology, IEA based on COMT (Hsa)
- comt.L (catechol-O-methyltransferase L homeolog): implicated via orthology, IEA based on COMT (Hsa)
- comt.S (catechol-O-methyltransferase S homeolog): implicated via orthology, IEA based on COMT (Hsa)
